Hyperacusis
Homo sapiens, Enrichr library Rare Diseases AutoRIF ARCHS4 Predictions

Set type: genes associated with a disease
Resource: https://amp.pharm.mssm.edu/geneshot/

Genes (200):
SLC22A17, DLG4, SYP, ATP6V0A1, VAMP2, ADCY1, ATP2B2, MEGF8, ABCA2, GABARAPL1, PREPL, MAPRE3, SNPH, PSD3, CAMK2B, AGAP2, KCNA2, SYN2, SEPTIN5, KIF1B, HTR5A, GABBR1, DOCK3, KCNA1, AK5,
DCTN1, PRKAR1B, CLSTN3, ATP1A3, MTSS2, SPTBN4, KCNQ2, APBA1, ZNF365, GDI1, CLIP3, NPTXR, FAM163B, CADM3, CPLX2, MAPK8IP2, ARHGEF4, NDRG2, JPH3, HAPLN4, LYNX1, CPNE6, ATP2B3, NAPB, CDK5R2,
HCN2, NDRG4, CABP1, BCL2L2, PPP3R1, SYN1, FAM168A, SNAP25, HCN1, IQSEC3, PDZD4, KCNT1, ASPNAT, APLP1, CHRM1, CAMK2N1, TMEM59L, PHYHIP, SLC17A7, IDS, UNC5A, NCS1, RPH3A, NDFIP1, EPB41L1,
RAPGEF4, SCN1B, RASGRF1, PCDHGC5, KIAA0513, FAIM2, SYT7, SCD5, CADM2, SYT1, HPCAL4, SCN2B, PHF24, GNAO1, NCDN, GABRA1, KCNH3, PRKCG, PNMA8B, NGEF, ADAM11, CAMK2A, SLC1A2, TPPP, DNAJB2,
PPP2R2C, TMEM130, SCN2A, ADGRB2, GALNT17, CNTNAP1, SLC12A5, TOLLIP, FAM131B, SULT4A1, NRXN2, KNDC1, CALM3, PEX5L, PIP5K1C, GPRC5B, CTIF, C11orf87, ANK2, KCNJ4, TEF, CEND1, DIRAS1, BRSK1, MAPK8IP1,
SEPTIN4, SNAP91, UNC13A, TMOD2, DIRAS2, FBXL16, THRA, SYNGR1, ARHGEF25, YWHAH, MAP1A, YWHAG, KCNS1, DLG2, VSNL1, LGI3, GABBR2, TUBB4A, LONRF2, KIF3C, CALM1, BSN, PKD1, APBB1, GABRG2,
KCNC1, RAB3A, CPLX1, KCNJ9, SLC6A1, NRGN, DNM1, HPCA, MCF2L, TOM1L2, CCK, SPOCK1, OLFM1, SLC6A17, SCAMP5, STX1B, CAMKK2, RAB6B, NPTX1, SV2B, DNAJC6, MAP3K10, KIF5A, SLC8A2, TMEM151B,
RIMS3, NFASC, DLGAP1, CA11, SLC6A7, RUSC2, B3GAT1, CHD5, RUNDC3A, PRRT2, LMTK3, MTURN, GAS7, PPFIA4, SYT11, RP5-1187M17.10, SPTAN1, CHN1, SV2A, PACSIN1, STXBP1, KIF1A, SNCB, PRKCE, GRIN1
